# 8-oxo-dGDP phosphatase activity

Organism: Caenorhabditis elegans
Source: Gene Ontology annotations
Aspect: molecular function
Evidence codes: IBA biological aspect of ancestor

Catalysis of the reaction 8-oxo-dGDP + H2O = 8-oxo-dGMP + phosphate.

Genes annotated directly (1):
- ndx-1 (Putative nudix hydrolase 1): enables, IBA

Identifier: GO:0044715
Parent terms: is a nucleoside diphosphate phosphatase activity
